microRNA set: positive regulation of cyclic-nucleotide phosphodiesterase activity (GO:0051343)
Species: Mus musculus
Database: miEAA, GO Annotations indirect mature

microRNAs (5):
- mmu-miR-1a-3p
- mmu-miR-344d-3p
- mmu-miR-344e-3p
- mmu-miR-3470a
- mmu-miR-410-3p
